# box H/ACA snoRNA binding

Organism: Canis lupus familiaris
Source: Gene Ontology annotations
Aspect: molecular function
Evidence codes: IBA biological aspect of ancestor; IEA electronic annotation

Binding to a box H/ACA small nucleolar RNA.

Genes annotated directly (2):
- DKC1 (dyskerin pseudouridine synthase 1): enables, IEA
- NHP2 (NHP2 ribonucleoprotein): enables, IBA; IEA

Identifier: GO:0034513
Parent terms: is a snoRNA binding
